Bardet-Biedl syndrome 19
Xenopus laevis, Alliance of Genome Resources disease annotations

A Bardet-Biedl syndrome that has material basis in homozygous mutation in the IFT27 gene on chromosome 22q12.

Identifier: DOID:0110141
Synonyms: BBS19; IFT27-RELATED CONDITION; IFT27-RELATED DISORDERS
Parent terms: is a Bardet-Biedl syndrome
Evidence codes: IEA electronic annotation

Associated genes (2):
- ift27.L (intraflagellar transport 27 L homeolog): implicated via orthology, IEA based on IFT27 (Hsa)
- ift27.S (intraflagellar transport 27 S homeolog): implicated via orthology, IEA based on IFT27 (Hsa)
